TCP1
Homo sapiens, Harmonizome dataset Pathway Commons Protein-Protein Interactions

t-complex 1. The protein encoded by this gene is a molecular chaperone that is a member of the chaperonin containing TCP1 complex (CCT), also known as the TCP1 ring complex (TRiC). This complex consists of two identical stacked rings, each containing eight different proteins. Unfolded polypeptides enter the central cavity of the complex and are folded in an ATP-dependent manner. The complex folds various proteins, including actin and tubulin. Alternate transcriptional splice variants of this gene, encoding different isoforms, have been characterized. In addition, three pseudogenes that appear to be derived from this gene have been found. [provided by RefSeq, Jun 2010] (NCBI Entrez Gene Database, 6950)

Link: http://www.ncbi.nlm.nih.gov/gene/6950
Set type: interacting protein
Association: protein-protein associations from low-throughput or high-throughput protein-protein interaction data
Measurement: association by data aggregation

Genes (2280):
PPP2R2A, SKA1, SLC25A5, RPL26L1, TMOD3, PHB1, TFPI, LMO7, PARP4, MARCKS, HSPA4L, RANBP6, PTBP2, DYNC1I2, RPL21, PPP1CB, PPP2R2C, DDX52, CNOT10, NDC80, NFIC, SRRM1, PPIB, RDX, EWSR1,
SNRPD3, MPHOSPH10, HSP90AB1, SEC23B, GRSF1, PCNT, ZNF121, PEX2, CBL, AGO3, NAP1L1, BAZ1A, TEFM, SRPRB, NAPA, DYNLL2, ARF1, WDR48, KDM1A, SREK1, VPS33A, DHX15, MRPS23, CTNND1, MTREX,
LGALS7B, NOP53, IDH3A, NBR1, PIK3R4, SERBP1, HSP90B1, NDUFS3, SUMO1, NUP107, PCF11, PHGDH, EHD4, AP2A1, PPM1G, RPS5, TUBB1, HIRA, MTA1, PKP1, GPC6, DLAT, DOCK1, CPSF3, COPS3,
MTDH, NCBP1, UBE3C, CAMKK2, ACTG1, SFN, CFAP52, RSL1D1, ACTR2, RALY, RIOK1, CDCA4, KRT35, H4C6, SEC61A1, EXOSC2, FBXO6, ACOT8, EIF2B4, CCT4, CAND1, RPL31, ECPAS, GYG1, PDPK1,
POLR2A, C18orf32, KHDRBS1, TRABD, SPR, HNRNPM, ZC3H4, CYB5R3, R3HCC1, ZC3H11A, MRPS7, CACYBP, KIF27, RTCA, CHEK1, ACTL6A, STAT1, H1-4, CWC15, RAF1, DNAJC9, SEC24A, AGL, DDX56, VASP,
PTGES3, RPL5, ATXN10, KRT17, UBA52, CEP43, ACTC1, BRD4, MRPS35, RPS12, PFN2, DBR1, PSPC1, VSIG8, HSPD1, TUBA8, ABCD3, MRPL43, PRKAB1, PRPF8, ALDH1B1, RPL28, RPL29, PGAM1, BRD7,
CPSF6, XPO5, UBR4, SUPT16H, KIF2C, H1-0, LIMS2, MYO18A, RNH1, CBR3, CUL9, SQSTM1, APEX1, GNAS, EIF4A1, DDR1, MYH9, HS2ST1, YBX3, MAX, ARFIP1, SNRNP200, SF3A2, PAK1IP1, GUF1,
HBZ, HCFC1, RTCB, BRD2, SART1, RPS21, RPLP0, POLR1C, RREB1, PPP4R3A, SRPK1, PSMD2, LRRC47, RPS18, ETFA, RAD50, FUBP1, STRIP2, FTO, PYGL, SEPTIN9, TIMM50, POLRMT, CSNK2A1, CCT7,
HSPA8, ABCF1, EZR, DIAPH1, ERAL1, VAPA, CKB, MAP1LC3B, CBS, ANKLE2, SRSF1, TANK, ATR, CYCS, SKA3, CAMK1D, SNRPB, DCTN1, SEPTIN7, ZNF281, ARL2, RPL7, KRT81, BCL2L2-PABPN1, CDC23,
TOMM70, SETX, MRPL12, EPS15, LYAR, LSM2, OSBPL8, RANBP2, POLD1, LRCH1, DNMT1, ATAD3B, DDX47, RRP12, RTN4, MAP7, ATP5F1C, ATM, VRK2, MORF4L1, SMARCE1, MTAP, TCERG1, PPIH, RNF32-DT,
KIF2A, KRT15, PUF60, SEC24B, TBL2, SERPINA12, SMC3, UBA1, SNRNP27, TPX2, RRS1, SF3B5, SMARCA4, FER, STRN3, ERLIN1, MPO, CARM1, GANAB, COP1, ERH, KIF11, ATXN2L, TNK2, VIM,
GPS2, KNL1, MLH1, PDCD6IP, ILF3, RPS26, PRKAA2, POLR3C, PSMB5, TMEM109, AKR7A2, HDAC2, ACO2, KRT14, FYCO1, ORC3, AGBL1, TUBGCP2, DDOST, CFTR, RHOT2, QARS, SNRPF, PARP1, PYCR3,
INTS8, COA6, P4HA1, LRPPRC, MATR3, PAXIP1, XRN2, ACTR3, DDX39B, DIAPH3, GPN1, TRMT112, GNAI3, NCAPD2, SNRPE, KCTD12, MORF4L2, STIP1, BBS12, SMURF2, RTRAF, MAP2K2, DECR1, EIF3K, GAK,
LSM3, RPL35, LMNA, ATP5ME, RASSF5, XPOT, AZI2, WRNIP1, AICDA, DDX18, SMARCA5, SDCBP, ATG7, KYAT3, GTF3C4, PGD, SMN2, BAG6, HSPBP1, RPL3, LDHB, ADAMTSL4, HBG2, USP7, CTNNB1,
TLN1, UMPS, CAMK2D, PFDN5, SKP1, DLST, TF, NXF1, LSM14A, RBM15B, TUBB, NCOA7, ACTA1, TTLL12, SMARCB1, DDX5, F7, SET, RAP2B, ETV6, MAP2K7, EIF3E, SIKE1, ZNF510, IDS,
RNGTT, DOCK5, VRK1, SLC25A12, TTC8, TNIK, RPS14, ANK2, PABPC4, BUB1B, NIBAN2, BEND5, RAB3GAP2, TP53, ZNF207, BLM, EXOSC5, NOP2, HSPA9, MACF1, TBK1, EEF1A2, PPP2R3B, EHD1, RPS28,
RBM12B, IPO13, EIF3G, ENO2, ORC2, GNB3, FGFR1OP2, ATAD3A, THOC2, XPNPEP3, YWHAE, NUMA1, EEF2, MARK3, NBN, RAB1B, FN1, MLKL, PRSS1, CCT6B, LARS1, BBS9, PEX13, AHSA1, SARNP,
DARS1, NEDD1, DES, MSH2, SLC25A19, KPNA2, AP3B1, EXOC5, SRP68, MDN1, POLR1A, GTF3C1, CDK18, CHTF18, SLC25A4, PSMA2, CARD10, EXOSC9, SNRPA, RAB1A, PFN1, C2CD5, GPKOW, STAG2, FBXO25,
USO1, RPS4X, EIF2B2, DOK1, SAMHD1, SNRPD1, COASY, CDKN2A, HIGD1A, STAG1, CLPB, VPS53, SQOR, CTTN, BRIX1, PGAM5, SLIRP, SHROOM3, M6PR, KRT6A, TOP1, POFUT2, ATG4B, ACTR1A, APOBEC3B,
INPPL1, ALDH18A1, UCHL5, FAU, SNX3, EXOC1, RPP30, CAVIN3, EML4, TRAFD1, SMURF1, PEX5, HSD17B12, IMPDH2, FYTTD1, EXOC7, RAP1B, UBE2S, EIF5B, ARF4, SH3BP4, MYCBP2, F8, RPS27L, WDR82,
BCAS2, NOS2, DRG1, HBS1L, FLCN, CHD8, RBM26, RPLP2, NOP9, GMPPA, ENAH, BAG4, TPR, PIM1, PPP6R3, DNAJB11, TNRC6B, NIPSNAP1, POLR2C, ADRM1, PPP2R5C, HNF4A, SRP9, MAGED1, TARDBP,
HNRNPH2, MRTO4, PSMA1, NUP214, MAD2L1, DPY30, NPM1, S100A8, CNOT12, SHOC2, MAP3K3, NR2C2, SLC25A21, SRP72, RING1, FIBP, CHCHD3, COPE, CDK4, TNFRSF1B, SRSF11, GMDS, PPFIA1, DHX57, MRPS28,
FARSB, CDK2, KRT80, HMGB1, GPRC5A, SNRNP70, IGF2BP3, RPL24, GSK3B, DKC1, GSK3A, TAOK1, EIF3A, EIF2S2, PRDX5, MARK4, GOLGA2, SFXN1, VTN, RPL7L1, PPP4R1, COPB2, IGKV1-5, NAT10, MOB4,
NOC3L, HNRNPC, DNAJA1, PDHB, CEP55, LPCAT1, DDX17, CFL1, FAM86B2, PRDX2, RPN2, PSMD13, EIF4B, NELFB, SEC31B, PPP2CB, YWHAG, FLG, RFC3, FERMT1, ARRB1, MRM1, AFDN, MLF2, SRSF5,
MCCC2, NHERF2, GPC4, NDUFS2, TANC2, ANXA11, NIP7, PTGES2, PCM1, GRB2, EPPK1, RBMX, GTPBP10, UCK2, PURA, HSPA7, RPL26, NME2P1, PSAT1, UPF1, OXSR1, WBP2, YAE1, TMEM160, STK3,
IGBP1, TTN, IGHM, SF3B1, FBL, RFC4, PPP2CA, ACACA, SIK2, PAK1, HEATR1, CCT6A, SLC25A33, AKAP1, ARCN1, ATP5PB, AFG2A, LIN7A, PPP2R5A, HDAC6, RBM39, TMED9, NIPSNAP2, CDK9, ACACB,
PAICS, TUBGCP3, PSMD3, KRT2, TIMMDC1, KMT2D, FANCA, SRSF4, CORO1C, IFI16, ITGA5, PDLIM7, NUDT1, STRN4, ME2, RACK1, PSMA6, EIF2S1, TSG101, PEX19, PEG10, PPP2R5E, MYO5C, MICU1, ATP5PO,
TUBA1C, ABCB7, CHD7, TNK1, DMAP1, APMAP, UBL4A, RNMT, DNAJB6, DSC1, PWP1, TUBB2A, GYS1, SEC24C, RPS3, ITGB4, SMCHD1, SSRP1, PYCR1, CCND3, PNP, NFKB2, MBNL1, VCL, MYO9B,
RBM42, KCTD9, DNM1L, HTATSF1, CALR, PUM1, SF3A1, MRPS9, SUB1, NUP93, TAF5L, P4HB, MOGS, SSBP1, LETM1, PSMA3, RPS3A, ACTA2, PKN2, AMFR, TUBG2, PRKACA, IK, DDX39A, PRH2,
PRDX3, TSPAN10, SLC25A1, GSN, UBE2L3, SUMO2, VCAM1, PSMC1, IMMT, MKKS, RECQL4, HNRNPUL2, ATP6V1G2, NUP210, TENM3, LONP1, DTYMK, ILK, RHOT1, LSM12, SUPV3L1, DCD, SLC25A6, ACTN1, HCFC2,
FOXK1, DSG1, AGK, AARS1, YEATS4, POP5, VCP, YWHAQ, KBTBD6, ERO1A, CCDC124, NUFIP2, DBN1, HSPA4, TOMM34, MIF, HDAC3, PTPN6, CD44, AP1B1, DDX24, SRRM2, HMGB2, CDK2AP1, COPS4,
DDX19A, BZW2, PPP4R4, ALDOA, MAP7D1, ASF1B, CPSF4, MCF2L, SF1, TECR, WDR11, INTS12, TSGA10, GLUD1, NUP37, SUGP2, MYL6, SCRIB, PUS1, UBL5, MED16, ATP5MG, EPS15L1, MSH3, EPB41L5,
HDAC1, CHTOP, CCDC6, PSD4, FAF1, DOCK9, TIMM23, ATAD1, GOLGA7, RPL18A, HEXIM1, SAFB, KRT27, SPTAN1, MACROD1, EIF3L, RO60, HK2, VHL, PKM, SRPRA, PAN2, DENND3, PRPF19, MAIP1,
PRDX1, EIF6, TSLIG3B, AURKB, PDXK, SARS1, RUVBL2, TAF15, RBM4, GSPT1, TMED2, ULK3, RPL27A, GABARAPL1, TRMT6, SF3B3, TGM1, RPS6KA1, BZW1, RAB14, YES1, CALU, SSR4, HAUS7, PTPA,
RHBDD2, PEG3, CPSF2, DNAJA3, PPME1, WIZ, PNN, RPL19, ATP5F1A, MARK2, RPL11, EIF3B, NOM1, PPM1D, HBE1, FNIP1, ASCC3, TRIM28, ATF2, MBD3, GTPBP1, S100A2, PSME4, HAX1, FLG2,
NSUN2, IGHG2, MAP3K11, DIDO1, PNKD, H2BC13, TMEM33, IDH3B, EIF2S3, MYG1, PABPN1, KIF21A, PRKCZ, CD2AP, LIMS1, CHD3, DAP3, MYBBP1A, POLR2I, LAS1L, GART, ECH1, DICER1, ZNF326, BBS10,
HACL2, CTSD, BID, ERP29, EIF4A3, NUF2, KRT32, EPDR1, MRPS27, TJP1, BYSL, PPP1CA, GLRX3, CRKL, PTK2B, EXOSC1, ATP5MK, RUVBL1, SEC61B, EIF3F, PEX14, GOLGB1, MTHFD1L, LARP1, FASTKD2,
GTPBP4, VAV2, ZFP91, GP1BB, FHOD1, CDK1, DDX20, NUDT16L1, PPP3CB, STK25, ANXA2, RAB11FIP5, SHMT2, TPI1, COPB1, LRRC59, STRBP, SRP54, BCKDHA, CCNB1, KRT75, ALDOC, GRWD1, ACSM3, FXR1,
PEX16, CNP, IARS2, UBAP2L, NONO, MAP4, CSNK1D, GFAP, CLPP, TXN, MACC1, DDB1, PPP4R2, PEX1, CAMK2G, CAPZB, ESYT1, TRA2A, LAGE3, LUC7L, RACGAP1, SCO2, YTHDC2, YARS1, TLN2,
ABT1, FAM91A1, TARS1, KRT76, CCDC85C, CYP4Z2P, APRT, ARG1, EIF2AK2, KRT19, SDHB, MCCC1, ZFR, ACADVL, RAB10, TUBB8, STAU1, STAT5B, IGF2BP1, RPL36, SART3, SF3B4, PPP2R1A, MSH6, NRG1,
YBX1, TPM4, EIF5A, EIPR1, YTHDF2, IRS4, RPL32, PTCD3, HKDC1, CLASP1, ALB, ZFYVE9, IST1, H1-1, CLINT1, MRPS11, UQCRC1, EFTUD2, VDAC1, ANKFY1, ARFGEF2, ARL1, PRCC, RPL12, FBXO22,
UTP14A, RPS8, RABGAP1, PFKM, RRP1, ITGB1, DOCK8, WDR6, PCMT1, TTBK2, RAC2, TRUB1, NIF3L1, PRDX6, NOA1, MAPKAP1, DSP, FKBP4, BLVRB, RPL13, ARPC3, HBG1, PLOD1, DYRK1A, NKRF,
CHCHD1, LYPLA2, PRKCA, GEMIN6, LARP1B, RBBP5, MICOS13, RHOC, EEF1A1P5, RPS4Y1, STK10, SPTLC1, GCDH, MMS19, MAP3K1, RIF1, MRPS18B, BCR, DHRS4, TSPYL4, RPL10L, TIMM13, KRT6B, RBM4B, PPP1R10,
EIF4G2, GABARAP, ROCK2, GLA, CANX, GRPEL1, TUT4, SYNE1, PPT1, CDK12, TRIM41, ZNF568, TOP2A, PSMD12, PSMB3, ELAVL1, TOX4, KRT1, PSMB1, SLIT2, RPL35A, RPF2, MAP1A, FMR1, LMNB1,
TYMS, MAGED2, CSK, H2BC21, PIN1, S100A7, PFKL, TP53BP1, SLC25A3, EEF1B2, GARS1, CCND2, PICALM, TUBGCP4, NEDD8, LGALS1, PPP2R1B, SMAD4, GNL3, EIF2B5, YY1, NR2F2, MAPK8, TGM3, IGF2BP2,
NOP56, C1orf116, PRDX4, STT3A, MRPS22, METTL18, RANGAP1, HACD3, PIK3R2, MCM4, PEX10, GAPDH, HSPE1, C10orf90, STBD1, KRT18, IQGAP1, PRKDC, H1-10, RSU1, HMGB3, ALG1, HNRNPA3, EIF5A2, RPS15,
SPAG17, CAPN1, MVP, MAPK14, NUP133, DOK7, PLK1, NARS1, OPA1, MDM2, AFG2B, ANLN, HIP1R, RFC5, SYMPK, GTF2I, FANCI, CHERP, EEFSEC, NUDT21, PDHA1, SNU13, SRSF9, MAPRE1, ALYREF,
SGPL1, ESF1, PPP1CC, UNC45A, CKAP5, EIF4G1, SDF4, EIF4E, DHRS2, PTRH2, SMAD2, ABCF3, IRF3, KANSL1, DSG4, RAB7A, C8orf33, ASAH1, HP1BP3, AHSG, BBS7, NOLC1, IPO5, IQSEC1, IDH3G,
PDIA6, CDSN, EEF1D, BABAM1, PPFIA3, NR2F6, TACSTD2, PTPN1, TXNDC5, CHMP2A, AIMP1, UPF2, LYZ, ELF2, LGMN, BBS2, UTP3, MYO15B, ZNF787, DDX6, RPL14, UBC, HELLS, NAA15, SNX2,
TDRD12, HERC2, MCM5, ATP5MF, APOE, NUP88, SRP14, POGZ, ADNP, USP28, EIF3I, DHX30, S100A10, PCBP2, APBB1IP, VPS35, DNAAF4, FARP1, NUP155, HNRNPAB, ANXA1, PPID, HNRNPDL, SF3B2, RPL6,
TNPO1, RPL17, XRCC6, CYB5R4, ACADM, RPL13A, DDX42, ETF1, PRKAB2, ATP5F1D, SSUH2, EPB41L3, STAT2, RPL10, ANXA3, MRPL48, IRS1, NEK9, UNC80, RBMXL2, MRPS31, RBM34, LZTR1, KTI12, GAR1,
LDLRAP1, TSR2, TUBG1, CLN6, SHMT1, HMGA1, SLC3A2, GULP1, GTF3C5, AGO1, ALDH2, PAFAH1B3, MTPN, RPL37, LEMD3, YWHAB, SFPQ, SKA2, CPSF1, YBEY, POLR2H, MYO9A, TEX10, AKAP8, FKBP8,
ANKRD17, CNN3, PRKAG1, SRSF7, MTHFD2, PGK1, DYNLL1, KIF5B, S100A9, HSPA12A, MACROH2A1, NMT1, CTPS1, COPS5, PHLDB3, SDHA, VTA1, SACK1G, BBS5, CAT, CDKN1B, EXOSC4, GLS, STAT3, SNUPN,
TBL1X, TRIP13, NEK1, DPF2, SUCLG1, NSF, TOMM22, CHLSN, CSTA, GSTK1, AP2S1, KRT9, H2AZ2, HBA2, HSP90AA1, HNRNPCL1, KRT10, SCAF4, FANCD2, SLC39A7, COL4A5, DNAJA2, KIDINS220, PPP2R2D, PPA1,
HNRNPL, SNRPD2, HSD17B4, IRGQ, EIF2B3, FLNC, RFC1, HNRNPA1, PRPF3, UBE2NL, LDHA, SEH1L, MCM2, ECT2, RAC1, PRPF38B, MRPS12, RPA1, ANAPC7, CLP1, DEPDC7, EXOSC10, CHD1L, PRMT1, PCCA,
FASN, PDCD6, VPS54, NCAPG, MTA2, EXOC3, CLTC, RPS2, FIP1L1, VPS52, DDX46, RPL8, TMEM94, PDIA3, RPAP2, RAB15, UBN1, PPIL1, NCAPH, MRPL9, WDR36, CHMP4B, LLGL1, HNRNPUL1, FAF2,
RCBTB1, OAT, TBKBP1, ASS1, LARP4B, KRT77, TUBB2B, OLR1, DHX16, HIC2, ERP44, NAP1L4, EBNA1BP2, TTK, RXRB, MMP2, RPL23, AQR, ENO1, CCT5, TUBA3E, EEF1G, PAK4, PLOD3, RPL27,
CCNT1, SGO1, CEPT1, STOM, KRT3, MKI67, H3-3A, CHD4, ARHGEF2, PDCD10, NDUFS1, PSME3, CUL7, TRMT2A, TBC1D15, RNF17, SMAD3, MYDGF, PIGK, DDX23, STRIP1, UFL1, PSMC6, MCM3, SLC25A22,
GLYATL3, ANAPC1, UBE2M, VPS51, SLMAP, RPL18, KRT31, RPS24, RAB35, NEDD4, JUN, CIRBP, PMVK, YLPM1, ANAPC2, EHHADH, NAA38, ZBTB7C, THOC1, NQO1, TNFAIP2, SLC25A13, RPL37A, DLD, RRBP1,
BCAP31, PCNA, PFDN2, HSD17B10, PEF1, MAT2A, HPRT1, ZCCHC3, SRRT, SCAF8, NME4, UBE2Q1, IER5, LRRC15, SLC2A1, PCBD1, PPIF, SERPINB4, WWP2, SEC22B, NCAPD3, PKP3, RPSA, PSTPIP2, ARAP1,
SAFB2, SGO2, PRKAA1, NME2, COPG2, CSNK2A2, IPO7, ANXA4, NCOA5, GALK1, SRI, NOC4L, ASF1A, RPL30, SFI1, RPL10A, PCCB, HSP90AA2P, POLR1G, RAD21, TIA1, HYOU1, CABLES1, PUM2, FSCN1,
MRPS34, PARVB, RPS10, GABARAPL2, WDFY3, RBM25, KRT24, FEN1, ZBTB21, SENP3, NUP188, FERMT3, HNRNPA0, CIZ1, MGME1, PSMB4, RCN2, STRN, PNPLA6, RFC2, SMARCC1, SLC25A10, VDAC3, SRSF3, TFB2M,
STUB1, DNAJB1, DHX38, RBM17, SLTM, CDC20, SPATA7, ATP2A2, DCAF7, PSMD4, CS, FH, DCTN2, BMP2K, DDX50, RAB33B, SLC7A5, WDR62, TTC9C, JUP, PHF5A, HLTF, RBBP4, H3-4, EMD,
SNRPB2, H1-2, H1-5, RPS11, PLRG1, DDX3Y, STON2, PEX3, ANP32A, PIP, PGRMC1, SMG5, TBL1XR1, LYPLA1, CDC5L, ASPH, HSPA6, GUCY2F, HNRNPH3, PRKCD, LUC7L3, DHX8, NELFCD, GNB1L, NANS,
PPP4R3B, IPO4, TSLIG3A, TUFM, MED12L, NDUFA2, CALML5, CCT3, RPN1, EIF3H, NUP153, PRMT5, PTBP1, IFIH1, RBX1, PRRC2C, IQGAP2, TUBA1B, KRT5, SRSF2, IKBKE, ATP1A1, LTV1, EHMT1, TRMT61A,
CDC27, SLC1A5, RBM22, CSNK2B, TBC1D2B, DOCK2, CAPRIN1, RPL38, RNPS1, ZC3H15, CDC37, U2SURP, ATRX, EPN1, RPS27, AP1G1, SSB, PI4KA, GTF2B, ACTB, BAG2, CAPZA1, ANKRD11, AK2, EEA1,
SLC1A3, RARS1, DUT, PFKP, ELP1, AP2M1, MDH1, SNAPC4, DHX9, MPP2, GATAD2A, PGAM2, S100A16, SMARCC2, HNRNPA2B1, DAZAP1, LAMB2, PRPF39, CBX3, RAB39A, HASPIN, AKAP8L, VDAC2, MCM7, ACTBL2,
DDX41, PBRM1, PRKN, INTS13, FTSJ3, MTA3, PRKAG2, POLR3D, EDC4, IQGAP3, RAD18, AURKA, RAB11A, NOP16, SAR1B, CDK5, PPP2R5D, EIF2D, LRRC40, DYNC2H1, TUBB4A, RCC1, WDR18, PABPC3, KRT71,
PSMD11, SLC25A11, DDX54, HSP90AB2P, NELFE, HDAC5, HAUS5, ARF5, MED4, PPL, HK1, SERPINB13, HSPA1L, PSMD1, DYNC1H1, NUCLEOLIN, SNRPA1, PUS7, C1QBP, CDKN1A, EXOSC3, KRT78, SCYL2, RPL15, XPO6,
MELK, NACA, KRT82, DDRGK1, NSUN5, SRSF6, BUD23, CDKN2AIP, ESYT2, U2AF2, GMPS, CDIPT, FLII, RPS6KA4, INTS6, FLOT1, ANKHD1, EPS8L2, NDUFA8, COPS6, RPS16, WDR77, DDX27, CCN1, RBM28,
RPL7A, MAP1LC3A, AMPD1, RBM10, KIF4A, ZC3HAV1, TUBB6, UBR2, VAT1, CTTNBP2NL, DNM2, MTFMT, PTBP3, TOE1, STRAP, PRPF4, THRAP3, CPSF7, CPNE3, SNX12, EMG1, MRPS2, GNAI2, DOCK7, LYPLAL1,
DUS3L, POLR2B, SCAP, EXOC2, EP400, EXOSC6, PIP4K2A, TRRAP, KPNA1, EEF1AKMT3, NCOR2, MARS1, ITGA2, USP24, RBM14, NELFA, LETM2, ANXA7, KARS1, CDC16, RPLP1, RPS29, COXFA4, CALM1, RAVER1,
SERTAD4, PSMC3, SURF4, GTF3C2, TRAF1, SPATS2L, DIMT1, ABCE1, NRF1, NUAK1, RPL34, RBM3, IRAK1, PRR14L, UQCRC2, PPP2R2B, OLA1, PRKCI, MAP2K3, RBM45, FBXW7, CSTB, TSR1, SDF2L1, LENG9,
PDCL, WDR33, NSMAF, DDX19B, AAK1, SRM, LANCL1, GSDME, PRKCSH, PSMA7, BCLAF1, PC, ILF2, EIF3M, RBMXL1, KRT8, LRWD1, CLTA, ATP1A2, PRP4K, RPS23, FBXO46, PPP6C, SPTBN1, LARP4,
WDR45B, GPI, ITSN2, PRPF31, ATP5F1B, SOX15, ANKRD12, RBBP6, PHB2, SNRPG, DDX21, BRD8, TMC1, PPIA, LRRC1, PRKAR2A, TRAP1, HADHA, CDC42EP1, DLX4, DYNC1LI2, VARS1, RANBP1, MRPL19, USP9X,
KPNA4, SND1, SNRNP40, KIFBP, CAP1, TRAF3IP3, HDLBP, RPL4, CWF19L1, GPR37, UBA5, PCK1, CCT2, KDELR2, HLA-B, STK4, TPM1, MAN1B1, SRP19, TMED10, CALCOCO2, ZCCHC8, PELO, STAB1, CLIC1,
AZGP1, RPS25, THBS1, ERCC3, ARHGEF1, DNAJC13, SRSF10, PTPN11, SIN3A, CLTCL1, OSGEP, AHNAK, KRT16, DNAJC10, POLR3A, RPS15A, RPL22, TUBA3C, HADHB, THAP1, BASP1, WDR5, SUGT1, MOV10, ERBIN,
FLNB, KRT85, MEMO1, PELP1, EXOC4, PCBP1, OCIAD2, EIF4H, SPEN, TIMM9, GTF3C3, SNW1, ALDH9A1, VARS2, SMARCD1, POLR2E, CCDC86, KPNB1, HNRNPR, SMG7, PSMC2, KRT6C, ACOT9, METTL13, RPS6KB2,
UTP18, COLGALT1, CPT1A, BBS1, NUDC, RPS19, GCN1, BOLA2, GEMIN4, RFX1, CSDE1, S100A11, GEMIN2, NIPBL, CTNNA1, PAIP2, RCC2, G3BP1, RCOR1, ANXA5, AIFM1, AIMP2, RAB2B, U2AF1, ACP1,
RPS6, CDC73, HNRNPH1, SF3A3, RNF2, IARS1, ZYX, XRCC5, CAVIN1, NUP205, CSE1L, HUWE1, PKN1, PFDN6, KRT4, POF1B, NFKB1, TJP2, TMPO, NME1, HNRNPLL, CTSH, USP39, RNF130, INTS3,
MYL6B, CSTF3, KRT7, PEBP1, DHX36, RAN, HSPA1B, BCL7C, CAPNS1, CYC1, G3BP2, TMEM214, HNRNPK, SSR1, COPG1, AASS, PLEC, APPL1, IQCB1, HRNR, MAP2K4, ZC3HC1, CNOT1, CABLES2, PSMA5,
USP48, TRAF6, PACS1, LUC7L2, CDK3, TRIP12, DYNC1LI1, PSMD9, FOXK2, EIF4ENIF1, NF1, VBP1, IGHG1, NOP14, DPM1, MAGEE2, ITGA4, AP2B1, BTAF1, ACOX1, SMARCAD1, ERCC6L, LGALS3BP, RBBP7, PPFIA2,
PSIP1, CDC42, GTF3C6, HNRNPD, POLDIP2, EIF3D, STK24, CCNA2, FXR2, YWHAZ, GGH, GLUD2, MRE11, XRN1, HIP1, RPL36A, INTS1, QPCT, CNNM3, UBD, FAR1, MRPS16, AHCY, RELA, RPS9,
KTN1, EIF4A2, SRPX, POP1, VKORC1, SNRPC, H2AC4, TCP11L1, CNBP, POLE, EEF1A1, CPAP, BSG, MRPS14, DDX1, MAP1B, LIMA1, HEXIM2, TUBA1A, HAT1, ZNF638, MED12, TRIM21, TMX1, CSNK1A1,
PTPN14, PPP2R5B, VPS36, PPP4C, TAF12, SYNCRIP, VAMP8, GNB2, TARS2, AAMP, NTPCR, ATP2A3, HNRNPU, CDK11A, RFX5, SERPINB2, PRPF40A, SYK, ARID1A, DDX4, TFG, FLNA, TUBB4B, SMC1A, BBS4,
NACC1, SIK3, PRPF6, MTHFD1, HBD, SHC1, GM2A, DDX55, CCT8, TFAM, ZC3HAV1L, GATAD2B, EIF3C, FUBP3, CAD, CTTNBP2, CUL1, CNOT3, KEAP1, CCAR1, SLC16A1, MDH2, API5, ATG4A, RBM7,
PLS3, FUS, ACLY, VPS33B, RPS7, CKAP4, RCOR3, ATG16L1, PJA1, TUBB3, MYC, PARVA, ATP5PD, HSPA5, ARHGEF7, ACIN1, ANP32B, CUL3, CYP2C8, SMC2, KRT33B, USP10, HSDL2, GNA14, HSPH1,
BUB1, OGT, POLR3E, GBA1, RBM15, PES1, GLO1, MYO1B, MAP1S, COPA, FAM120A, CTSA, SEC23A, SERPINH1, MLEC, TIAL1, DGAT2L7P, MAD1L1, RPS13, HSPB1, IPO9, INPP5K, RAE1, EPRS1, MAPK1,
XPO1, EIF2B1, KRT13, SLK, TRMT1L, CAPG, GSTP1, BUB3, DNAJC7, DSC2, TFRC, SEC31A, RPS6KA3, PRPH, RPS20, GNPAT, RAB2A, PACRG, TRIM45, ACTN4, THOC6, PABPC1, PECR, AGO2, TPM3,
RPS6KA6, SSR3, RPL23A, TUBA4A, CCDC8, HNRNPF, IGF2R, KHSRP, ESD, NCOR1, FGFBP1, GEMIN5, WAPL, ELOC, DARS2, QKI, PSMB2, SMARCA2, ALDH3A2, AGPS, ERCC1, TAF9, NQO2, PSMC4, PSMC5,
FBXW8, CLPX, PDIA4, DDX3X, TTC27, PSMA4, ACAT1, ATG3, UBASH3B, TTC1, RPS17, KLHL12, DNAJA4, STMN1, RPTN, ARGLU1, TAGLN2, TWF1, SERPINB3, FBXW4, PTPN23, SMU1, IMP3, ITPK1, KCNH2,
TSN, SMC4, UBE2N, RASSF1, NDUFA5
